Set: GOBP_REGULATION_OF_MICROTUBULE_DEPOLYMERIZATION
Species: Homo sapiens
Database: MSigDB 2026.2.Hs, GO biological process
Description: regulation of microtubule depolymerization
Exact source: GO:0031114

Members (31):
APC, APC2, ARHGEF2, ATXN7, AURKB, BMERB1, CAMSAP2, CIB1, CKAP2, CLASP1, CLASP2, FGF13, GAS2L1, GAS2L2, HDAC6, HDGFL3, KATNB1, KIF21A, MAP1A, MAP1B, MAP1S, MID1IP1, NAV3, SPAST, SPEF1,
STMN2, TAOK1, TPX2, TRIM54, TRPV4, TTBK2
